# PMC9538974-JCB 202111137 TableS3.xlsx-AD16 EX527 Up Genes GO BP-Unnamed 114

Organism: Homo sapiens
Source: Enrichr library Rummagene signatures
Set type: gene sets mined from supplementary tables of open-access papers
Resource: https://rummagene.com/

Labelled up (23):
- AKR1C1 (aldo-keto reductase family 1 member C1)
- AKR1C2 (aldo-keto reductase family 1 member C2)
- AKR1C3 (aldo-keto reductase family 1 member C3)
- AKR1C4 (aldo-keto reductase family 1 member C4)
- ARAP1 (ArfGAP with RhoGAP domain, ankyrin repeat and PH domain 1)
- BIN1 (bridging integrator 1)
- CARD9 (caspase recruitment domain family member 9)
- CDC42SE2 (CDC42 small effector 2)
- DGKQ (diacylglycerol kinase theta)
- DHCR24 (24-dehydrocholesterol reductase)
- GDNF (glial cell derived neurotrophic factor)
- GNAO1 (G protein subunit alpha o1)
- INPP4B (inositol polyphosphate-4-phosphatase type II B)
- LPAR1 (lysophosphatidic acid receptor 1)
- ME1 (malic enzyme 1)
- MLST8 (MTOR associated protein MLST8)
- MTCL1 (microtubule crosslinking factor 1)
- NTNG1 (netrin G1)
- NTNG2 (netrin G2)
- PLCB3 (phospholipase C beta 3)
- RIMS4 (regulating synaptic membrane exocytosis 4)
- SZT2 (SZT2 subunit of KICSTOR complex)
- ULK1 (unc-51 like autophagy activating kinase 1)

Study: PMC9538974
